# hsa-miR-132-3p (part 1 of 2)

Organism: Homo sapiens
Source: DIANA-TarBase v9

Targets supported by CLASH, HITS-CLIP, PAR-CLIP (1):
NCKAP1

Targets supported by CLASH, PAR-CLIP (1):
- RACK1 (receptor for activated C kinase 1)

Targets supported by Chimeric fragments (5):
- TMED7 (transmembrane p24 trafficking protein 7)
- COMMD4 (COMM domain containing 4)
- PIGM (phosphatidylinositol glycan anchor biosynthesis class M)
- ZNF280B (zinc finger protein 280B)
- RRM1 (ribonucleotide reductase catalytic subunit M1)

Targets supported by Chimeric fragments, HITS-CLIP (4):
NUDT19, RGMB, UBE2Z, ZNF318

Targets supported by Chimeric fragments, HITS-CLIP, Microarrays, PAR-CLIP (2):
ASF1A, SEC16A

Targets supported by Chimeric fragments, HITS-CLIP, Microarrays, PAR-CLIP, qCLASH (1):
LSM14A

Targets supported by Chimeric fragments, HITS-CLIP, PAR-CLIP (4):
AKIRIN1, B4GALT6, PRKDC, ZBTB18

Targets supported by Chimeric fragments, Microarrays, PAR-CLIP (1):
SDF2

Targets supported by Chimeric fragments, PAR-CLIP (3):
- AMMECR1L (AMMECR1 like)
- KPNA1 (karyopherin subunit alpha 1)
- ZNF451 (zinc finger protein 451)

Targets supported by HITS-CLIP (1584):
SPOP, ADAMTS5, CCDC85C, MIS18BP1, ENC1, COL5A2, KIAA0930, VPS13A, CTNNAL1, KCNF1, MXI1, COL12A1, VLDLR, ENSG00000285897, MEGF10, GDE1, SENP5, HECTD4, ENAH, ACTR5, DYNC1I1, SHANK2, ZBTB8B, LETM1, SYDE2,
TUBA1B, EDEM3, RACGAP1, TMX1, MTMR12, BMP2K, PGM5, SORL1, ENY2, OAT, PLAA, ZFHX4, ENSG00000263809, KDM1A, RDH14, CELA2A, PBX3, SETD3, RGPD6, CD47, CTXN1, ENSG00000285585, TFRC, TTC12, RPS5,
TGFB2, ENSG00000286235, SLC36A4, AGPAT4, DIABLO, TSC1, TRAF6, TRAPPC11, FAXC, ZYG11B, BOD1L1, HELZ, SMIM14, EMC2, COL1A1, TBC1D4, ZBTB37, PLD1, MITF, MISP3, MANEA, CPSF3, ARMCX1, SRSF11, ENSG00000290318,
PRKRA, NETO1, MTCL2, C19orf12, NKAIN2, WNK1, COL1A2, POLDIP2, FKBP1A, TRPS1, FBXO3, CNOT6, SH3GLB1, SQLE, FUBP1, MEX3B, NCDN, PREPL, THG1L, ATP5MF-PTCD1, KYNU, DIAPH1, HMGA2, ZFR, ZNF566,
GNPDA2, APMAP, STX2, YME1L1, SCN2A, IGSF9B, RBFA, PURA, ADAMTS9, SGK3, SYT1, RAB25, SLC24A3, MDN1, ATAD2B, KLF16, PCDH9, ENSG00000288674, SSTR2, PICALM, CPEB4, MGA, GPC4, PITPNB, MAT2B,
ERAL1, SCG3, INHBB, RIMS1, RFX7, MEF2C, LAMP2, GHITM, RABGGTA, DHX8, ELOVL4, UBE2L3, UGP2, EDRF1, ATF7, DRAXIN, HPS3, IRF2, ZBTB26, CHTOP, UBP1, UBE2I, RABGAP1L, DISP2, ADO,
USP54, H2BC18, MSI2, ABCB10, ZBTB34, PPP1R3C, APLN, ARHGEF10, ENSG00000272772, POLR3C, NAV3, PTAR1, ODC1, ESYT1, AFP, UBE2J2, LRP1B, OXR1, GPATCH1, TUBD1, ME1, CHST10, MATR3, HS2ST1, BLOC1S5-TXNDC5,
LURAP1L, ANK2, EPHB4, UQCRQ, TSPAN7, MDM4, ZBTB43, STYX, CHST12, NUP88, HSPA13, CLGN, GNPAT, NDC1, UXS1, GREB1, AHCTF1, PRXL2A, HSPA1B, ATG9A, TENM4, CDK8, GATB, SLITRK1, MEF2D,
VAT1L, COPA, MED14, GNPNAT1, SH3KBP1, RALY, CYBB, PSMA1, NCBP3, AIRIM, UPF2, ADGRG1, VPS29, CARNS1, PNRC1, HYOU1, SDC4, AGTPBP1, RANBP2, MAN2A1, BCL2L2, SLC25A46, CORO1C, LRP12, MAP3K1,
SOD2, SLC20A2, MAP2, FBXL18, TIMP2, CPAP, PRKAR1B, SNIP1, ANTXR1, SOCS7, ACTN4, TTC27, GIN1, PIGX, CNIH1, NCAPD2, RAB28, BACE1, CYBRD1, ZC3H11A, THADA, PDHA1, ERCC1, GJD2, AP3S1,
PPTC7, ENSG00000260272, PHTF2, DOCK9, ZBTB11, LSM14B, PPARG, SRSF2, HIF1AN, ATRAID, CYTH3, MAN1A2, FBXL20, TMTC2, TRIP11, NPC1, RAB22A, NAA16, SAV1, LYPLA1, ADGRV1, FZD3, PABPC4, REL, USP19,
DHX36, XPNPEP3, SATB1, NEIL2, PPP2R5A, ATG2B, PIK3C2G, DKK1, MTCL3, ATL2, GFOD1, PPP2R2D, TM9SF3, FNBP1, RNF146, PTPN12, PTBP2, RBBP5, ZNF644, PPHLN1, SPRYD4, AP3S2, TGFB1I1, TET2, FHL2,
FNDC3A, FAM168A, CFL2, UBE2V1, PRICKLE2, FANCI, HERC3, BIRC6, IER5L, SUSD1, TSPYL4, CSRNP1, MAT2A, KBTBD2, DSTN, FAM53B, CDK17, WTAP, SLC31A1, ETV1, B3GALNT2, ORC5, SNX14, LIPT1, WDR75,
PI4KB, MAPT, ARMC1, TMX2-CTNND1, ARF3, NCAPG, RPL13A, IGFBP4, FBXL5, AKAP9, FMNL2, CENPF, EMC1, SCAMP3, LATS2, CLSTN1, RIOK1, NEDD4, OBI1, LZTS2, SENP2, PCNX4, MTMR4, PKP4, WASL,
ATP1A2, EHBP1, ZC3H7A, KIF4A, ISG20L2, DOP1B, AMIGO2, XRRA1, FOXO1, ZNF609, ATL3, STK17A, ARHGAP26, WASF1, PGR, PAICS, ARHGAP17, ZNF362, SYTL2, PCDH19, CLVS2, SOAT1, NHERF2, XRN2, TIGD2,
MPLKIP, EID1, METTL1, PLEKHA5, SLC35B1, GNAS, NBEAL2, TOPBP1, SLC20A1, SRPK1, PLCL1, TTYH3, TSPYL5, UBE2A, ACADVL, GBA1, USP9Y, CTSO, NOC3L, SNRPB, ASPNAT, GEMIN2, ABCG2, WRNIP1, CIAO2B,
EPS8, BTD, LRRC42, AKAP6, ASH2L, CAPZA1, KCNT2, ARHGEF12, BCKDHB, TRAP1, ARHGAP12, CADPS, YIPF5, YEATS2, NCOA5, TIMMDC1, DOCK1, NLK, DPY19L4, SOCS6, SRGAP3, RORB, ARID4B, ERCC4, RRAS2,
ARIH2, SYTL4, ZDHHC14, DUSP16, CBLL1, REPS2, DCAF5, POGK, DCTN6, BCAP31, DICER1, SART3, CNTNAP4, TFE3, SEPTIN5, ASAP2, POLRMT, ZNF418, BRWD3, MSH2, PEDS1-UBE2V1, SPRED2, CPT2, H3-5, CADM3,
ARCN1, NPHP4, RBM12, NRP2, PCCB, SLC1A3, SMURF2, RBBP4, ANK3, RSF1, LPGAT1, CDK19, STXBP3, ATG3, POP1, SHPRH, ANKRD50, TLCD3A, SLC71A2, SERP2, FDFT1, H3C13, SLITRK5, KDM3B, BSN,
NOL11, DUSP6, ATM, UBE2D1, SLC25A32, AACS, CPEB3, SEC62, DEPDC1, NEMP2, FEM1C, ACVR1, SPG11, RB1CC1, KSR2, EHD4, LRIG1, INAFM2, ENSG00000250349, LPAR1, DNMT3A, SEC22B, SERPINB9, RYR3, SYNE2,
UHRF2, VPS13B, VPS33A, SLC25A25, ANKIB1, RORA, SESN3, CNTN1, PIGY, ASTN1, ULK2, NADK2, SRGAP1, LRRC14, GPD2, SETD2, UQCRFS1, PRP4K, SMG6, PRKAG2, LIN54, UBA1, RNF20, SPRY1, NSD2,
CEP350, KLF9, STXBP5L, STRN, HMGN4, LTN1, DNM1L, VIRMA, NCOA3, GREB1L, ZBED1, THAP10, PLXNC1, SDCBP, SLU7, TK2, LZTS3, IQGAP1, DESI2, ENTPD7, CRLS1, RAF1, PPP4R1, UBR4, SS18,
SLC4A3, GNB1, MUL1, IPO11, CFAP91, TAF2, TRPM2, UVRAG, CDV3, ERC2, ENTPD6, NDRG4, DGLUCY, PLEKHM3, CA12, TM9SF2, TMEFF1, PRMT9, PRDX1, ADGRB3, KDM5B, BAZ2B, SPAG16, CUL4B, AKT2,
ARMC9, MED12, HNRNPL, PUS7, SERPINH1, ENSG00000285982, RELCH, EXT1, PFN2, MAP3K5, FHL1, HACL1, CSRNP3, VSTM2L, CCNI, PTPRD, RAB11FIP2, CNR1, FKBP3, HUS1, CNOT1, CAPRIN1, CBX1, ADAM22, NUDCD3,
SEPT5-GP1BB, PHF11, METTL3, GABRB3, NRCAM, EPS15, FAM171A1, ELMOD1, BCLAF1, TLN2, SV2A, CNKSR3, HDAC3, ENSG00000266086, WDR37, RBM12B, DERL1, SEPHS1, MGAT2, RMP24, ARHGAP32, IPO8, KLHL32, CNOT7, KPNA5,
SOBP, INTS2, SLC12A8, AMPH, TRIM16, TMEM263, PGM3, MEPCE, PRUNE1, AP5M1, EHD1, POM121C, PABPC3, ARMC5, TSLIG3B, KBTBD11-OT1, ACVR2A, PTCH2, UBE2N, ELF2, SLC12A2, SH3D19, TMEM43, MTCH2, BBS12,
SLC30A6, ENSG00000260170, USO1, STUB1, LARP1, WASHC5, MFN1, UNC5D, SLC6A15, PLRG1, INO80D, IDS, UGCG, APOLD1, HEG1, CHD7, SCYL3, NRXN3, GOLGA4, TAOK3, GDI1, PUM2, KCTD3, TTC3, LRRC59,
LMLN, DYRK2, MRFAP1, FAR1, TMTC3, P4HTM, MAST3, PIP4K2A, DYNC2H1, ZMYM3, GXYLT1, RAE1, ZFY, CHRNA7, DES, PPM1L, PPIG, MCM6, ZBTB41, HEATR5B, SYTL1, TMF1, DGKE, CEP44, LACTB,
ZNF331, OXSR1, MON2, CADM2, STX1A, BLOC1S2, SPTAN1, CDK12, STAU2, NUP107, ZNF623, CBFA2T2, SLC9D1, WAC, PPFIBP1, MARCHF6, PSME4, LARGE1, OGDH, RHOA, DMAC2L, SLC25A45, SYNJ2, CCT4, THSD7A,
DLGAP1, DISP1, SPIN4, BTBD8, DHODH, SRRM2, SLC75A1, AKAP10, DHTKD1, BCAR3, BCAT1, NUP153, SRSF8, GRAMD2B, MAP4K4, STRBP, NDRG3, DDIT4, GNS, UBE2E2, CWF19L1, CX3CR1, TMEM131L, ZNF687, DTD2,
LMBR1, LRRN3, TRPM7, RNF181, ZMAT2, LIMCH1, PIK3R1, SERPINE1, DHX9, ZNF532, PIAS2, WNT10B, DENND4A, TMEM108, CEP70, MSL2, PRRC2B, UBE2B, MYCBP2, AFDN, NEMF, SFMBT1, DCC, SUPT6H, LMBRD2,
RAPGEF2, NR2C2, PTPRR, CAPN2, DCUN1D4, KIF2A, ZXDA, RSPRY1, DSCAML1, ZIC2, SOS2, DBT, KIF5B, PRPF38B, LATS1, CERS6, BRD3, TRIO, CMAS, AASDH, TRIP13, CCDC97, ATP8A2, PNN, HPCAL1,
HIPK1, DENND4B, CHD3, MGAT5, VDAC3, MFF, ILDR2, DDIAS, KCNJ2, KIF1B, FBXW7, EFR3A, PLK4, OSTC, CGGBP1, SCN1A, ZBTB14, ZCCHC3, BFAR, PGAP4, SLC6A17, FNDC9, UBR1, NECTIN3, ARPIN-AP3S2,
RAPGEF1, RNPC3, STK39, RBMS1, PRR16, YTHDF3, CPEB2, DGKH, VPS26A, VMP1, TARDBP, CREBRF, MAN2B1, CCDC125, TNPO1, AP1G1, FBXO34, SEC31A, CENPI, TUT4, ANKRD27, USP6NL, GRB10, CGN, FAIM,
CSTA, TPD52L2, UBA6, ENSG00000285505, CRTC1, ST7L, SKP1, IK, MAPK8IP3, TENM2, MYO5A, ZHX2, CACNB4, CCP110, PALM2AKAP2, FAM13B, KAT5, RASAL1, USP7, TRIL, PELI1, GEN1, PEX5L, ACER3, ELF1,
TMEM245, DCAF13, PTPRJ, CUL4A, DMXL1, TRIM59-IFT80, MSANTD3-TMEFF1, PATZ1, SLC16A4, CYFIP1, CLIP3, IL13RA1, NEK6, CRTAP, NBEA, RP2, MOB3A, CPQ, SLC25A4, CCAR1, PTPRZ1, KIAA1549, RRP1, HS6ST3, PARP14,
LARS2, RAP2C, FAAP24, SENP3-EIF4A1, SECISBP2L, TTN, MEX3A, MRPL52, NRXN1, CEP78, SMG9, POGZ, ENSG00000250644, FNBP1L, SEC24A, USP8, NCOA6, EGLN1, SETD1A, BBS10, TBC1D15, GRIA2, SLC30A1, TSC22D3, VPS8,
FOXA1, UNC80, TPPP, ROBO2, SLC32A1, PIGS, NUAK2, UNC13B, ENPP2, NONO, WDR11, WDCP, HSPH1, ENSG00000258728, FOXJ2, UBE4B, ASPM, LPP, TMTC4, ENSG00000273025, ENSG00000272921, NAA15, MSL3, SMAD2, CLASP2,
HBP1, RAB3GAP2, AARS1, PPP1R9A, SAR1B, FSTL4, MAGI1, OGT, ATP6V1G1, FNIP1, GGPS1, TONSL, SANBR, GAD1, RAD51, FXN, USP9X, NUDT16, MAP4K5, DENND1A, CDC50A, TPST1, TNRC6B, ICE2, TEK,
MRPL20, DNAJC10, KDM4A, TANC2, MPPED2, KAT7, HNRNPUL1, NRN1, MTM1, CTNNA1, ADAM9, HJURP, CAPRIN2, CYYR1, ENSG00000288841, NLN, TM2D1, KLHDC10, NF2, SPATA2, AKAP5, ITSN2, NACC1, SIPA1L2, LEPROTL1,
GPATCH2, DORIP1, CHMP4B, ANKHD1-EIF4EBP3, ZC3H8, MRTFB, PTX3, TMEM106B, CEPT1, TOM1L1, MAP3K9, GOPC, JAK1, C8orf44-SGK3, WIPI2, GABARAPL2, CHD8, RPGR, LIFR, TNRC6C, CENPN, STRN3, ATG4A, BMPR2, ENSG00000254553,
CACNA1A, CSTF2, HIPK3, GTF2A1, ENSG00000285868, MTMR9, MCM9, ZKSCAN1, RC3H2, AGAP3, FREM2, TXNDC5, ENSG00000255330, RAP2B, SHOC2, FUS, ITFG1, BCL2, RTCA, SHISAL1, ADCY7, MYD88, UBAC2, PRKAB2, NFX1,
UBR2, DTNA, GLS, BUB1B, MAGI3, CDH13, FRRS1L, BCL11A, ATP2B3, MATCAP2, SLC35F2, EFCAB11, ANGEL2, KDM5A, SLC25A20, PSMA5, RNFT1, PCDH11X, EPC1, CEP55, ZBTB6, CHD9, VPS37A, TUT7, METTL8,
BRCA1, PLEKHH3, MYLK, ICAM5, ANKRD12, USP32, LOC128125816, ARNT, DIAPH2, STX17, N4BP2, SAMD4A, SKIL, PLK2, ATF2, EGR4, ITPRID2, BCAS3, KCTD15, SLC16A13, LAMB1, CDK5RAP1, TMEM14C, CTPS2, PRIM2,
CDKN2C, UBAP2L, TUG1, STK16, PLXND1, WSB1, TLK1, NUP155, XPO7, CNTNAP2, CCNG1, SDC2, NDUFA13, LRRC7, NKIRAS1, KAZN, RAP1A, MORF4L2, PPP1CB, CSK, MAN2B2, ZMYM4, RYBP, TRAPPC9, C1orf198,
TMEM164, HIGD1A, LYST, PRDM10, DPM2, UBR3, REXO5, TAPT1, PITPNM3, ZBTB44, GLUL, NBEAL1, GPM6B, ITGB8, KTN1, RPL7, GOLGA5, ADHFE1, MACF1, MSH6, ZNF507, IRGQ, WIF1, FBN1, CRACD,
ADCY5, HMG20A, CLSTN3, ANKHD1, EPN2, SMARCA4, MVB12B, PLXNA4, PDE3A, TAGLN, XBP1, GOLIM4, ENSG00000256206, PER3, ATRX, NEDD4L, FKBP2, ENSG00000285130, COMMD10, IPO5, ACSL1, EIF2AK4, ING3, HSPA4, MYH10,
ELOVL5, SLAIN2, PFKL, POU3F2, SPIN1, CNOT2, GPR85, AP2M1, FGD4, SLC16A12, KIAA1958, ZNF281, CTNNA2, DLG2, EIF4A1, MGAT4C, RNF213, TTC21B, ARHGEF39, SHC3, ST8SIA3, SPCS3, RARA, DCAF1, CEP15,
ZSWIM6, INSM1, UBQLN1, PTGR1, LAPTM4A, PEAK1, GLI2, GABBR1, DGKI, MTF2, PANK1, POLH, FOXJ3, APPL1, TRPC5, CD34, ENSG00000241489, MPRIP, CPNE2, ARFGAP2, CPD, LHFPL2, FIG4, PRDX2, ANP32B,
HYCC2, LARP4, NNT, SLCO1A2, CRY2, EPB41L4B, MAP2K4, MTCH1, FUT9, GEMIN6, PLS3, MYO9A, PTP4A1, TRPC1, PPP3CB, SRSF10, P2RY2, TAMALIN, ALDH3B2, LONRF1, RAB5C, BCOR, SIAE, HSPA12A, G2E3,
FAM131B, PYURF, SDCCAG8, DGCR8, TBC1D24, TP53RK, NUP214, CELF2, EIF4G2, AGO4, PSMB5, BTAF1, HNRNPH2, ENSG00000284989, SEPTIN7, RALGAPA2, ENSG00000289690, KANK1, ATP6V1A, APAF1, DOCK4, PRPS2, PIK3CB, OGFRL1, ARFGEF3,
MIA3, CLIC4, USP25, DMTF1, LMO7, NOAZFP, ZFYVE16, CPNE8, ABHD17B, ANKS1B, PAM, DDX39A, KDM7A, UGDH, TMEM168, FOSB, SEC24B, XRCC6, PATJ, CCSAP, CEP97, SLK, REV3L, CYRIB, RAVER1,
STK3, TOP2B, MLXIP, MARCKS, NCOA2, EMC8, ASTE1, ADAM23, UBN2, MSH3, PTCD1, KLHL24, CELF4, DEDD, KIF21B, YPEL2, PIGK, NAA30, LAMA1, MBLAC2, ZZZ3, APLP2, KCNMA1, SPRTN, ARPC5L,
ISOC1, RBM6, FBXO21, GABRB2, POU3F3, RFX3, ENSG00000256861, CHD6, DPP8, PHF14, IFT80, R3HDM1, SCYL2, MTHFD1, NR2C1, VPS4B, GTF2H5, RBM14-RBM4, TSFM, SPARC, CERT1, DOCK3, PLEC, FRMD5, MARF1,
TRIM37, ENSG00000251537, SEMA5B, SOX3, SLC7A1, NEXMIF, LOC114841035, TOMM22, ZXDC, PAPOLG, AP2B1, ENSG00000255639, PCBP1, RGS7BP, TWSG1, KDM5C, RAD1, ARAP2, TOX4, PEAR1, SIAH1, FOXP1, GPR37, SMARCAD1, DHX34,
KIAA0319, DNAAF5, TANK, TARS1, DTWD2, MRPL42, PTPN4, CDC14C, AHCYL2, PCLO, RBM33, DROSHA, AEBP1, G3BP2, PCYOX1, UBE2F, AURKA, CPM, UBXN4, PROSER1, INTS6, SLC16A7, AMD1, PPIP5K2, COL6A6,
PHF12, ITPKB, FOXA2, MPHOSPH10, ENSG00000257921, ELF4, SYT16, PFKFB3, CDK5R1, RIOX1, MOB3C, NEK7, YWHAQ, SC5D, ANKZF1, KCNC2, WBP11, MTRR, LRP4, HDIP1, CDH24, TAFA5, ENSG00000285827, PHF20L1, IFITM10,
HACL2, PPP2CA, CSRP2, YIPF6, TUBA1A, KBTBD8, EGFR, SEMA4G, TBCE, HMGCLL1, C3, ENSG00000285625, KDM4C, MFGE8, TNR, CD63, GABPB2, ARX, MFSD6, YPEL5, ANXA6, DNAJC13, GJA1, VDAC1, OSBPL3,
SLC38A9, HS3ST3B1, NCKIPSD, SLTM, YBX3, HCFC2, ZNF322, THRAP3, DCUN1D5, MTR, SLC35F5, ADGRL3, EIF5, RETSAT, HTT, NCAM2, RSAD1, PAPSS1, CPE, TXLNA, MTFP1, ADGRG6, IGF1R, STT3B, ATP7A,
TCAF2, DNM1, WIPF2, DOCK7, NMNAT2, COX10, SH3PXD2A, HECW2, FOXG1, TIPARP, ATF7IP, RFXAP, NEB, CHSY1, XIAP, SYNGAP1, EPHA3, HOMER1, GNPTAB, SRSF1, TRIB2, OPA1, ECPAS, C5orf24, RCOR1,
RPF1, TECPR2, ZNF121, CP, CTNNB1, FRAS1, SNED1, SP4, UBQLN2, ATXN1, AFF4, PNPO, TBC1D23, SSBP2, TTK, ACSL3, WDR45B, NOTCH3, NELFCD, AKAP13, KYAT1, PI4KA, AGPAT3, MAPRE1, ARHGAP42,
GNL1, ACP2, ENSG00000258674, SLC5A3, SMPD3, SLC39A9, GARRE1, FLII, BROX, DPYSL3, CNP, TNFRSF21, CYRIA, RUBCN, HAS2, LRRC70, SEM1, CNOT10, C11orf87, ENSG00000287856, ATP2B1, MIPEP, LAMC2, VPS25, PYGB,
GRSF1, EPG5, TLE4, ADCY3, PRIM1, REXO2, DDR2, LRP10, NIPA2, TBC1D14, FUBP3, MGST3, UBL5, CCDC47, GPR158, NUP98, DHX33, S100PBP, JPT2, ENSG00000285791, CAMK2D, SH3BGRL2, NR2F1, BCORL1, PPP6C,
NPM2, RPS6KA3, MKRN1, NAPA, CDC42BPA, SLC25A13, GINM1, PKD1, RAI14

Targets supported by HITS-CLIP, Luciferase Reporter Assay (1):
- IKBKB (inhibitor of nuclear factor kappa B kinase subunit beta)

Targets supported by HITS-CLIP, Luciferase Reporter Assay, Microarrays, PAR-CLIP (1):
CDKN1A

Targets supported by HITS-CLIP, Luciferase Reporter Assay, Western Blot, qPCR (1):
ZEB2

Targets supported by HITS-CLIP, Microarrays (64):
- PTGS2 (prostaglandin-endoperoxide synthase 2)
- TSPAN6 (tetraspanin 6)
- IER3IP1 (immediate early response 3 interacting protein 1)
- CCSER2 (coiled-coil serine rich protein 2)
- SLBP (stem-loop histone mRNA binding protein)
- TMEM50B (transmembrane protein 50B)
- TLCD5 (TLC domain containing 5)
- ENSG00000258677
- SPRED1 (sprouty related EVH1 domain containing 1)
- TRIM44 (TRIM family member 44)
- MLLT10 (MLLT10 histone lysine methyltransferase DOT1L cofactor)
- GMFB (glia maturation factor beta)
- KCNJ9 (potassium inwardly rectifying channel subfamily J member 9)
- SAP30L (SAP30 like)
- LRRC58 (leucine rich repeat containing 58)
- USP37 (ubiquitin specific peptidase 37)
- GTF2H1 (general transcription factor IIH subunit 1)
